Organism: Homo sapiens
Source: miEAA, miRPathDB GO Molecular function mature

microRNAs (3):
- hsa-miR-193b-3p
- hsa-miR-592
- hsa-miR-615-3p

microRNA set: oxidized DNA binding
